microRNA set: SLC7A14
Species: Homo sapiens
Database: miEAA, NPInter mature

microRNAs (6):
- hsa-miR-1224-3p
- hsa-miR-4458
- hsa-miR-4500
- hsa-miR-501-3p
- hsa-miR-502-3p
- hsa-miR-98-5p
